# PMC7668098-pnas.2011884117.sd12.xlsx-upregulated DE genes-Glu RNA Hu-up-DE Genes

Organism: Homo sapiens
Source: Enrichr library Rummagene signatures
Set type: gene sets mined from supplementary tables of open-access papers
Resource: https://rummagene.com/

Labelled up (527):
ABCA4, ABCC12, ABHD11, ACAD10, ACAD11, ACADVL, ACCS, ACD, ADAM12, ADAM20, ADAMTS19, ADGRF5, ADHFE1, ADTRP, AFMID, AGBL3, AHI1, AHR, AK9, AKAP13, ALDH1A2, ALDH1L2, ALS2CL, AMDHD2, AMPD3,
ANKLE1, ANKRD49, ANKRD55, ANKRD7, ANXA1, AP1S3, AP4M1, APEX1, AQP7, AQP7B, AQP7P3, AQP9, ARF3, ARHGAP29, ARID3B, ARL16, ARSG, ASNS, ASPDH, ASTE1, ATAD1, ATF7IP2, ATP12A, ATP2C2, B3GNT4,
B9D1, BAG3, BAIAP3, BCL2L15, BET1L, BOLA2, BOLA2B, BRD1, BRME1, BTC, C1QTNF3, CA13, CA2, CA5B, CAPN2, CAT, CBFB, CC2D1A, CCDC14, CCDC152, CCDC158, CCDC170, CCDC171, CCDC24, CCDC62,
CCDC78, CCDC93, CCNL2, CD200R1, CD200R1L, CD24, CDC14B, CDC14C, CDC42SE1, CDH3, CDK20, CEACAM19, CENPP, CENPT, CENPW, CEP152, CEP43, CERS5, CFAP44, CFAP46, CFAP47, CFAP57, CFAP90, CHI3L1, CHTF18,
CIRBP, CLDN4, CLMN, CNGB1, COA6, COBLL1, COG1, COL5A3, COL6A1, COX7A2L, CPS1, CREG1, CSAD, CSPG4, CTBS, CTSC, CYP2C18, CYP2C19, CYP2C9, CYP2R1, CYP3A5, CZIB, DAW1, DCSTAMP, DELE1,
DGLUCY, DLL4, DNAAF1, DNAAF11, DNAH6, DNAH7, DNAI4, DNAJC17, DOCK2, DPM2, DRC2, DSC1, DSCC1, DTWD2, DYNC2LI1, DYNLT5, EBPL, EDNRA, EFHC1, ELOVL7, ELP2, ENDOV, ENPP3, ENTR1, EPB41L5,
ERCC8, ERI2, ESR2, ETFDH, EXO1, FAM110C, FAM124A, FAM163A, FAM185A, FAM193B, FAM219B, FBLN1, FBN1, FBXO16, FBXO40, FBXO44, FGF17, FHAD1, FIGN, FJX1, FLI1, FLT1, FPGT, FRMD7, FSTL3,
GALR1, GARIN1A, GDF10, GGT1, GGT2P, GGT3P, GGTLC1, GGTLC2, GGTLC3, GIPC2, GLB1L3, GLDC, GLYCTK, GNRHR, GOLIM4, GPR61, GRAMD2B, GULP1, HAPLN2, HAPLN3, HDAC1, HEATR4, HERC6, HFM1, HLA-DMA,
HRK, HSPA12B, HYDIN, HYKK, IFT27, IFTAP, IGFLR1, IGSF10, IL36R, INAFM2, INKA2, IQCN, ITGA1, ITK, ITPRID2, JRK, KDM5D, KIAA0040, KICS2, KLHL35, KLHL42, KMO, KNOP1, KNTC1, KPNA2,
L3HYPDH, LAMA2, LCMT2, LDB3, LIPA, LIX1, LMBR1L, LMOD3, LPXN, LRIT3, LRP2BP, LRRC17, LRRC34, LRRC49, LRRC9, LTK, LURAP1L, LYPD8, LYSMD4, MAFK, MAST4, MCCC2, MEIS3, MEIS3P1, MEIS3P2,
MET, METRN, METTL17, METTL24, METTL26, MFGE8, MICAL1, MINAR2, MIS12, MKNK1, MNMIP1, MOK, MORN1, MPV17, MRAP2, MRI1, MRPL23, MRPS18C, MRPS25, MSH4, MST1, MST1L, MSTO1, MTERF4, MTMR11,
MX1, MX2, MYBPC1, NABP1, NAGPA, NANOG, NANOGP1, NANOGP8, NAPRT, NARF, NAT14, NAT9, NDUFS5, NFKBID, NFYB, NIT2, NKAPL, NLRP3, NOS2, NOXA1, NPM2, NPNT, NRBP2, NT5C, NTN4,
OCLN, ODF2L, OPRM1, OTOGL, OXTR, P2RX2, PAMR1, PAQR7, PARPBP, PCDH11X, PCDH11Y, PCDH7, PCDHA4, PCDHA6, PCDHA8, PCDHB11, PCDHB12, PCDHB2, PCSK7, PDCD7, PDP2, PFDN5, PHC1, PHYKPL, PI15,
PIGL, PISD, PIWIL4, PKD2L1, PKDCC, PLAGL1, PLCH2, PLEKHM1, PLG, POC5, POLE, POLR2J, POLR2J2, POLR2J3, PPM1J, PPP1R1C, PRC1, PRDM16, PRELID2, PRKCQ, PRKD1, PRMT3, PRR5, PTCD3, PTGES3L,
PTPN18, PYROXD1, RAB17, RAB37, RAD52, RANGRF, RBBP8, RBM47, RBM48, REV3L, REX1BD, REXO2, RHCG, RHPN1, RIC3, RILP, RMDN2, RNASEH2C, RNF148, RNF181, RNF7, ROBO3, RPL21, RPS29, RRP7A,
RRP7BP, RSKR, RTEL1, RUMY1, RUMY2, RUMY3, RUMY4, SAMD3, SAP30, SAT2, SDR16C5, SDR39U1, SELENOO, SEMA3D, SEPTIN14, SERPING1, SGCZ, SHC1, SHC4, SHCBP1, SHISA7, SKP2, SLC10A7, SLC12A1, SLC12A8,
SLC13A3, SLC15A2, SLC16A4, SLC22A3, SLC27A3, SLC30A5, SLC35A3, SLC4A5, SLC8B1, SLCO4C1, SLF1, SLIRP, SLX4IP, SNAPIN, SPATA17, SPATA7, SPESP1, SPTSSB, SST, ST8SIA1, STARD4, STK31, STOX1, STYXL1, SULT1A1,
SULT1A2, SULT1A3, SULT1A4, SUPT7L, SYCE1, SYCP2, SYNPO2, TARBP1, TAS2R19, TAS2R20, TAS2R30, TAS2R31, TAS2R33, TAS2R36, TAS2R43, TAS2R45, TAS2R46, TAS2R50, TBC1D12, TBCK, TBX15, TBX3, TC2N, TDRD1, TDRD9,
TEFM, TEKT3, TIE1, TIMM10B, TMEM116, TMEM138, TMEM175, TMEM232, TMEM242, TMEM80, TMX3, TNFRSF10A, TNFRSF10B, TNFRSF10C, TNFRSF10D, TNFRSF14, TNFSF13B, TNXA, TNXB, TOGARAM2, TOR1AIP2, TPD52L2, TPMT, TRIB3, TRIM16,
TRIM16L, TRIM50, TRIM69, TRMT13, TRMT9B, TRPC6, TSEN15, TSNAXIP1, TSPAN17, TSSC4, TTC39A, TTC9B, TUBE1, TYW2, UAP1L1, UBAC2, UBXN10, UGGT2, ULBP1, ULBP2, ULBP3, ULK3, UPP2, URB1, USP6NL,
UTP23, VIP, VMA12, VWA3A, WDR6, WDR72, XRRA1, YIF1B, ZBBX, ZBTB41, ZFP62, ZGRF1, ZIC1, ZMAT4, ZMYM5, ZNF276, ZNF319, ZNF449, ZNF518B, ZNF655, ZNF768, ZNF771, ZNF880, ZSCAN5A, ZSCAN5B,
ZSCAN5C, ZSCAN5DP

Study: PMC7668098
